GO term: myotube differentiation
Species: Mus musculus
Database: Gene Ontology annotations
Description: The process in which a relatively unspecialized cell acquires specialized features of a myotube cell. Myotube differentiation starts with myoblast fusion and the appearance of specific cell markers (this is the cell development step). Then individual myotubes can fuse to form bigger myotubes and start to contract. Myotubes are multinucleated cells that are formed when proliferating myoblasts exit the cell cycle, differentiate and fuse.
Identifier: GO:0014902
Parent terms: is a striated muscle cell differentiation
Child terms with annotated genes: myoblast fusion (33); myotube cell development (41); myotube differentiation involved in skeletal muscle regeneration (10); skeletal muscle fiber differentiation (8)
Aspect: biological process
Evidence codes: IDA direct assay; IEA electronic annotation; IGI genetic interaction; IMP mutant phenotype; ISO sequence orthology

Genes annotated directly (21):
- Sort1 (sortilin 1): involved in, IMP PMID:18258592; IEA; ISO
- Pld3 (phospholipase D family member 3): involved in, ISO
- Shh (sonic hedgehog signaling molecule): acts upstream of or within, IMP (occurs in limb) PMID:11171399
- Wnt1 (WNT family member 1): acts upstream of or within, IGI with Ins2 PMID:15282335
- Myod1 (myogenic differentiation 1): acts upstream of or within, IDA PMID:9234731
- Barx2 (BarH-like homeobox 2): acts upstream of or within, IMP (occurs in limb; results in acquisition of features of cell of skeletal muscle) PMID:12486129
- Ski (ski proto-oncogene): acts upstream of or within, IDA PMID:17352741; IGI with Six1 PMID:19008232; IGI with Eya3 PMID:19008232 | involved in, ISO; IEA
- Stim1 (stromal interaction molecule 1): acts upstream of or within, IMP PMID:23206701
- Gpx1 (glutathione peroxidase 1): acts upstream of or within, IMP PMID:12368211; IMP PMID:16962942
- Myog (myogenin): acts upstream of or within, IGI with Hacd1 PMID:22106411 | involved in, ISO
- Ins2 (insulin II): acts upstream of or within, IGI with Gsk3b PMID:15282335; IGI with Wnt1 PMID:15282335
- Met (met proto-oncogene, receptor tyrosine kinase): acts upstream of or within, IMP (occurs in limb) PMID:7651534; IMP (occurs in diaphragm) PMID:7651534; IMP (occurs in tongue muscle) PMID:7651534
- Igfn1 (immunoglobulin-like and fibronectin type III domain containing 1): acts upstream of or within, IMP PMID:28665998
- Gsk3b (glycogen synthase kinase 3 beta): acts upstream of or within, IGI with Tcra-V9 PMID:15282335
- Nfatc3 (nuclear factor of activated T cells, cytoplasmic, calcineurin dependent 3): acts upstream of or within, IMP PMID:23206701
- Hacd1 (3-hydroxyacyl-CoA dehydratase 1): acts upstream of or within, IGI with Myog PMID:22106411
- Avpr1a (arginine vasopressin receptor 1A): involved in, IEA
- Large1 (LARGE xylosyl- and glucuronyltransferase 1): acts upstream of or within, IDA PMID:24722207
- Igf1 (insulin-like growth factor 1): acts upstream of or within, IDA PMID:24722207
- Cav3 (caveolin 3): acts upstream of or within, IMP PMID:21182936
- Arrdc2 (arrestin domain containing 2): acts upstream of or within, IDA PMID:38314723

Further genes annotated to more specific terms (67):
- Acta1 (actin alpha 1, skeletal muscle)
- Adamts15 (ADAM metallopeptidase with thrombospondin type 1 motif 15)
- Adamts5 (ADAM metallopeptidase with thrombospondin type 1 motif 5)
- Adgrb3 (adhesion G protein-coupled receptor B3)
- Ark2n (arkadia (RNF111) N-terminal like PKA signaling regulator 2N)
- B4galnt2 (beta-1,4-N-acetyl-galactosaminyl transferase 2)
- Bcl9 (B cell CLL/lymphoma 9)
- Bin3 (bridging integrator 3)
- Cacna1s (calcium channel, voltage-dependent, L type, alpha 1S subunit)
- Capn2 (calpain 2)
- Casp1 (caspase 1)
- Cav2 (caveolin 2)
- Cd81 (CD81 antigen)
- Cd9 (CD9 antigen)
- Cdon (cell adhesion associated, oncogene regulated)
- Cntnap1 (contactin associated protein-like 1)
- Cntnap2 (contactin associated protein-like 2)
- Col6a1 (collagen, type VI, alpha 1)
- Dcaf8 (DDB1 and CUL4 associated factor 8)
- Dmd (dystrophin, muscular dystrophy)
- Dner (delta/notch-like EGF repeat containing)
- Dock1 (dedicator of cytokinesis 1)
- Dock2 (dedicator of cyto-kinesis 2)
- Dock5 (dedicator of cytokinesis 5)
- Dyrk1b (dual-specificity tyrosine phosphorylation regulated kinase 1b)
- Fer1l5 (fer-1 like family member 5)
- Fkrp (fukutin related protein)
- Fktn (fukutin)
- Homer1 (homer scaffolding protein 1)
- Itgb1 (integrin beta 1 (fibronectin receptor beta))
- Kel (Kell metallo-endopeptidase)
- Klf5 (Kruppel-like transcription factor 5)
- Klhl40 (kelch-like 40)
- Lmod3 (leiomodin 3 (fetal))
- Mir351 (microRNA 351)
- Myh9 (myosin, heavy polypeptide 9, non-muscle)
- Mymk (myomaker, myoblast fusion factor)
- Mymx (myomixer, myoblast fusion factor)
- Myorg (myogenesis regulating glycosidase (putative))
- Neo1 (neogenin)
- Nfatc2 (nuclear factor of activated T cells, cytoplasmic, calcineurin dependent 2)
- Nphs1 (nephrosis 1, nephrin)
- Ntn3 (netrin 3)
- P2rx2 (purinergic receptor P2X, ligand-gated ion channel, 2)
- Pitx2 (paired-like homeodomain transcription factor 2)
- Plec (plectin)
- Plekho1 (pleckstrin homology domain containing O1)
- Pmp22 (peripheral myelin protein 22)
- Ppif (peptidylprolyl isomerase F (cyclophilin F))
- Ppp3ca (protein phosphatase 3, catalytic subunit, alpha isoform)
- Ppp3cb (protein phosphatase 3, catalytic subunit, beta isoform)
- Ptgfrn (prostaglandin F2 receptor negative regulator)
- Rcan1 (regulator of calcineurin 1)
- Ryr1 (ryanodine receptor 1, skeletal muscle)
- Selenon (selenoprotein N)
- Six4 (sine oculis-related homeobox 4)
- Smo (smoothened, frizzled class receptor)
- Smyd3 (SET and MYND domain containing 3)
- Spg11 (SPG11, spatacsin vesicle trafficking associated)
- Stac3 (SH3 and cysteine rich domain 3)
- Syna (syncytin a)
- Synb (syncytin b)
- Tanc1 (tetratricopeptide repeat, ankyrin repeat and coiled-coil containing 1)
- Tmem182 (transmembrane protein 182)
- Trim63 (tripartite motif-containing 63)
- Wnt10b (WNT family member 10B)
- Xk (X-linked Kx blood group antigen, Kell and VPS13A binding protein)
